PMC4823830-ncomms11171-s4.xlsx-high In shRNA GATA3-GeneSymbol GATA3
Homo sapiens, Enrichr library Rummagene transcription factors

Study: PMC4823830
Set type: gene sets mined from supplementary tables of open-access papers
Resource: https://rummagene.com/

Genes (1069):
A1BG, ABCA1, ABCA7, ABCB6, ABHD11, ABHD17A, ABHD17C, ABHD5, ABITRAM, ABLIM1, ABLIM2, ABRACL, ACADS, ACSS1, ADA, ADAMTS19, ADARB1, ADAT1, ADAT3, ADCK1, ADCK5, ADCY3, ADCY7, ADD3, ADGRB2,
ADGRL3, ADPRS, AFAP1L2, AFDN, AGAP3, AGO2, AGTPBP1, AHI1, AKR1A1, ALDH1A2, ALDH2, AMBRA1, AMMECR1, ANGPT1, ANKFY1, ANKRD1, ANKRD16, ANKRD23, ANKRD46, ANKRD9, ANKS6, ANTXR1, ANXA2R, APBB1IP, APLN,
APRT, AQP3, ARAP2, ARF3, ARHGAP12, ARHGAP21, ARHGAP29, ARHGAP4, ARHGAP45, ARHGDIB, ARHGEF10, ARHGEF3, ARHGEF7, ARID1B, ARID5A, ARIH2, ARPC1A, ARPP21, ARRDC2, ARSA, ASB1, ASIC1, ASNS, ATE1, ATF1,
ATF5, ATF7IP2, ATG2A, ATP11B, ATP6V0A1, ATP6V0A4, ATP6V1C1, ATP7A, ATP8A2, ATXN3, ATXN7L1, AXIN2, B3GALT4, B9D1, BAMBI, BASP1, BAZ1A, BBS4, BCDIN3D, BCL6, BCL7C, BCL9L, BCLAF3, BCOR, BDH1,
BEND4, BID, BIK, BIRC3, BLOC1S6, BLVRA, BLVRB, BMF, BMI1, BMP2K, BNIPL, BORCS7, BTBD17, BTBD6, BTG3, C2CD2L, CA2, CADM1, CALM3, CALML3, CAMK1D, CAMK2D, CAMK2N2, CAMK4, CAPS2,
CAVIN3, CBFA2T2, CCAR1, CCDC102A, CCDC167, CCDC18, CCDC186, CCDC28B, CCDC7, CCDC88B, CCDC88C, CCNG2, CD2, CD27, CD300A, CD3D, CD40LG, CD53, CD6, CD63, CD9, CDC25B, CDC34, CDC37, CDK5RAP1,
CDKL5, CDON, CDR2L, CELA1, CENPN, CFAP184, CFAP92, CFAP97, CFH, CFTR, CGN, CHID1, CHKB, CHN2, CHRNA3, CHRNB1, CHRNE, CHST12, CIB2, CIZ1, CLCF1, CLCN5, CLDN5, CLEC2D, CLEC7A,
CMTM1, CMTM2, CMTM4, CMTM8, CNIH3, CNKSR3, CNN2, CNOT12, CNPY4, COA6, COIL, COL17A1, COL4A1, COMMD3, COMMD3-BMI1, COMMD5, COMTD1, COPG2, COQ10A, COQ7, CORO1A, CORO1B, CORO6, COX6A1, CPA2,
CPA4, CPA5, CR2, CRABP1, CREB1, CREB5, CRIP1, CROCC, CRYAA, CSF1, CSNK2A1, CSNK2A3, CST3, CST5, CSTF3, CTHRC1, CTNNAL1, CTNNB1, CTSG, CTSO, CTTN, CTTNBP2, CUL5, CWF19L1, CXCR5,
CXXC1, CXXC4, CYFIP1, CYRIB, CYSTM1, D2HGDH, DACH1, DBN1, DCAF10, DCAF4, DCAF4L1, DCAF4L2, DCAF5, DCAF6, DCDC2, DCLK2, DDR1, DDX47, DDX60, DEAF1, DECR1, DEF8, DENND4C, DERA, DGAT1,
DGKA, DHX33, DIP2C, DISP2, DKK1, DLK2, DMAC2, DMPK, DNAH14, DNAJB13, DNAJB2, DNPH1, DNTT, DOCK5, DOCK7, DPP7, DPY19L4, DRAM1, DUS3L, DYNC2I2, DYNLL1, DYNLL2, DYNLT2B, DYRK2, EAPP,
ECHDC1, ECHDC2, ECRG4, EFCAB3, EFNA1, EFNB2, EFR3A, EGLN1, EIF1B, EIF2B4, ELAPOR1, ELFN2, ELOC, EMB, EMP2, ENDOG, ENHO, ENTPD2, EOGT, EPB41, EPB41L2, EPB41L5, EPC1, EPHB6, EPOP,
ERP27, ETNK1, EVI2A, EVL, EWSR1, EXOC7, F3, FAM110A, FAM117B, FAM124B, FAM149A, FAM151A, FAM177A1, FAM184A, FAM50A, FAM53B, FAM89A, FANCD2, FARP1, FARS2, FAT1, FBXL17, FBXO15, FBXW5, FDXR,
FGD3, FGFR1, FGFR2, FGFR3, FHIP2A, FHL2, FJX1, FKBP1A, FKBP1C, FLCN, FLOT1, FLYWCH1, FNBP1, FNBP4, FOXJ3, FRMD4A, FRMPD3, FXN, FYTTD1, G2E3, G3BP2, GAB3, GABARAPL2, GABPB2, GABRB2,
GABRD, GAD2, GADD45A, GADD45G, GAL, GALNT14, GALNT18, GALT, GARRE1, GATD3, GCC2, GCHFR, GDAP1, GDF11, GDPD1, GFUS, GGA2, GGACT, GIMAP6, GIMAP7, GLCCI1, GLDC, GLIPR2, GMDS, GNA11,
GNG10, GNPTAB, GOLGA4, GPATCH2, GPR160, GPR162, GPRIN1, GPS1, GRAMD1C, GRAMD4, GRID1, GRM8, GSR, GSTO1, GTF2A1, GTF2A2, GYPC, GZMB, GZMH, H2AC21, H2BC13, H3C13, H3C14, H3C15, H3C2,
HACD1, HAUS7, HBEGF, HCFC2, HCST, HDAC2, HDHD2, HEBP1, HECA, HECTD2, HELZ2, HERC2, HERC4, HERC6, HES5, HES6, HMGN5, HNRNPA2B1, HNRNPA3, HNRNPUL1, HOMER3, HOOK3, HSDL2, HTATIP2, HTATSF1,
HTR2A, HYI, ICOS, ID1, ID3, IFI44, IFT43, IGF1R, IGFBP5, IL15, IL17RA, IL7, ING2, ING3, INPP4A, INVS, IRAG2, IRS1, IRX3, IRX4, ISCU, ISG15, ITGA4, ITGAL, ITGB2,
ITGB5, ITPR2, ITPR3, JAK3, JAKMIP1, JAZF1, JMJD7, JMJD7-PLA2G4B, KANK4, KBTBD11, KCNA3, KCNAB2, KCTD12, KCTD9, KIAA1549L, KIDINS220, KIF1C, KIRREL1, KLF12, KLF2, KRT1, KRT10, KRT18, KRT32, KRT72,
KRTAP20-2, L1TD1, LARP6, LAT, LBH, LCK, LEF1, LIMD1, LIMS2, LIN54, LMBR1, LMNTD2, LMO1, LNPEP, LNPK, LPAR6, LPGAT1, LPP, LPXN, LRP12, LRRC1, LRRC24, LRRC28, LRRC38, LRRC40,
LRRC7, LRWD1, LSM14B, LSM5, LST1, LTB, LTBP3, LY6E, LYG1, LYST, LZTS1, MAFB, MAL, MAP2K1, MAP3K5, MAP3K8, MAPK9, MARCKS, MARK2, MB21D2, MBOAT1, MCMBP, MDH1B, MDM4, MED14,
MED25, MED7, MEF2A, MESP1, MEST, METTL21A, MFSD1, MGA, MGAT4A, MGP, MKLN1, MKNK2, MLLT11, MLLT6, MNDA, MNX1, MOB1B, MORC4, MPC1, MPP3, MRPL14, MRPL20, MRPL28, MRPL41, MRPL53,
MRPS21, MSI2, MTHFD1L, MTMR6, MTRES1, MTRFR, MTUS1, MVP, MX1, MX2, MYL12A, MYL12B, MYOM2, MYT1, MZF1, N4BP2, NAA35, NADK2, NANOG, NANOGP1, NANOGP8, NANOS1, NANP, NBEAL1, NBEAL2,
NCAM1, NCAPG, NCK2, NCOA4, NDRG1, NDRG2, NDST3, NDUFA12, NDUFA6, NDUFAF5, NDUFB1, NDUFB2, NDUFB8, NDUFS2, NECTIN3, NELL2, NETO2, NEXN, NF1, NFASC, NFAT5, NFIL3, NFKBIA, NFXL1, NGFR,
NIF3L1, NINL, NKD2, NLGN4X, NLGN4Y, NLRX1, NMB, NMNAT3, NMRAL1, NMRK1, NOTCH3, NPDC1, NPPC, NRARP, NREP, NRIP1, NSF, NSMF, NT5C, NTN1, NUP42, NUP58, OBSCN, OCIAD2, OGN,
OLFML2B, OPLAH, OSTF1, OTUD1, PADI2, PAK1, PANX1, PARD3, PARP10, PARP14, PARP8, PAX6, PAXBP1, PCBD2, PCBP3, PCDHGA2, PCED1A, PCGF5, PCSK5, PDCD1, PDE12, PDE3B, PDE4DIP, PDE6H, PDE9A,
PELI3, PFDN1, PFKFB2, PGAP6, PGM2, PGM2L1, PGPEP1L, PHC2, PHC3, PHF2, PHF20L1, PHPT1, PHTF2, PIGZ, PIK3R1, PIKFYVE, PIM1, PINK1, PIP4P2, PITPNM2, PKIG, PKN2, PLA2G4B, PLA2G5, PLCB1,
PLEKHA1, PLEKHA7, PLEKHA8, PLEKHA8P1, PLEKHF2, PLEKHG2, PLEKHG3, PLEKHG4, PLK2, PLK3, PLPP3, PLSCR1, PLXDC2, PLXNA1, PLXND1, PMVK, POLA2, POLI, POR, PPEF1, PPFIA1, PPIL3, PPP1CA, PPP1R9B, PPTC7,
PQBP1, PRDX1, PRELID1, PRKAA1, PRKACB, PRKCI, PRKD2, PRR11, PSAP, PSAT1, PSD4, PSMB10, PSMB9, PSMC3, PSPC1, PTBP3, PTCD3, PTCRA, PTK2B, PTMA, PTOV1, PTPN22, PTPN3, PTPN6, PTPRK,
PUM2, PURA, PXN, PYHIN1, RAB11FIP3, RAB15, RAB24, RAB28, RAB2A, RAB2B, RAB32, RAB35, RAB3GAP1, RAB40A, RAB40AL, RAB40B, RAB43, RABGAP1L, RAC1, RAD54B, RADIL, RALGAPA1, RAN, RANBP2, RAPGEF6,
RASAL3, RASGRP1, RASSF5, RB1, RBM38, RCBTB2, RCOR2, RCOR3, RDM1, RECK, RENBP, RETN, RETREG1, REX1BD, RFFL, RGS10, RHBDD2, RHOB, RHOU, RIC3, RIMBP3, RIMBP3B, RIMBP3C, RIMKLA, RINL,
RIOK2, RIPK4, RIPOR2, RMI1, RMND5B, RNASE6, RNASEL, RND3, RNF13, RNF145, RNF152, RNF182, RNF216, RNF43, RORC, RPL39L, RPS27L, RRAS2, RSPRY1, RTP4, RUBCN, RUFY2, RXRA, RYK, S100A10,
S100A9, S100B, S1PR1, S1PR2, SAMD13, SAP30L, SAPCD2, SARDH, SAT1, SAT2, SATB1, SBK1, SCAF11, SCARB2, SCML2, SCN3A, SCPEP1, SCRN2, SDCBP2, SDCCAG8, SELENOH, SELENOW, SERHL, SERHL2, SERTAD1,
SETBP1, SFT2D1, SFT2D2, SFXN2, SGSH, SH2D1A, SH3BP5, SH3GL3, SH3KBP1, SH3TC1, SHISA2, SHQ1, SIPA1, SIRAL2, SIRPB1, SIRPG, SLC12A6, SLC16A5, SLC17A9, SLC22A16, SLC22A5, SLC25A11, SLC25A24, SLC27A4, SLC29A1,
SLC30A7, SLC36A1, SLC38A2, SLC44A1, SLC44A2, SLC4A8, SLC51A, SLC9B1, SLFN11, SLFN13, SLMAP, SLX9, SMARCA4, SMC2, SMCO4, SMG1, SMG5, SMIM14, SMOX, SMUG1, SNCA, SNORC, SNTB2, SNTG2, SNX24,
SNX29, SNX29P2, SNX4, SNX6, SNX8, SOX3, SP140, SP140L, SP3, SPATA2L, SPATS2L, SPEF1, SPIRE2, SPON1, SPOP, SPPL2A, SPR, SPSB1, SPSB2, SPTSSA, SQOR, SRD5A3, SRGN, SRRD, SSH2,
ST3GAL1, ST3GAL5, STAG2, STAG3, STARD3, STAT2, STK17B, STK32C, STRA6, STX1A, STXBP4, SUB1, SUCLG2, SUN1, SUPT3H, SYCE1, SYN2, TAF1B, TARBP2, TAS2R19, TAS2R20, TAS2R30, TAS2R31, TAS2R33, TAS2R36,
TAS2R43, TAS2R45, TAS2R46, TAS2R50, TASP1, TBC1D2, TBCD, TBL1X, TBL1Y, TCF12, TCF25, TCF7, TCHH, TCL1B, TEP1, TEX30, TGFB3, TIAL1, TIGD3, TIMM17B, TIMP1, TJP2, TLE1, TM7SF2, TMA7,
TMA7B, TMC6, TMC8, TMED2, TMEM106A, TMEM131L, TMEM132C, TMEM135, TMEM158, TMEM38B, TMOD3, TMPO, TMSB4X, TNF, TNFRSF13C, TNFSF4, TNFSF9, TOLLIP, TPM1, TPRG1L, TRAP1, TRAPPC1, TRAPPC10, TRIB1, TRIB2,
TRIB3, TRIM14, TRIO, TRIP12, TRMT2A, TRMT6, TRPS1, TRRAP, TSC22D1, TSLIG1, TSLIG3C, TSR2, TTC3, TTC9C, TUBE1, TUBGCP3, UBASH3A, UBE2D3, UBE2E1, UBE2E2, UBE2F, UBE2W, UBL3, UBL4A, UBLCP1,
UBR2, UBR5, UBXN2A, UCP2, UFD1, UFL1, UGDH, UHRF2, UNC119, UQCR10, URGCP, USP1, USP16, USP18, USP33, USP41P, UTRN, VAMP8, VAV1, VCL, VEGFA, VEGFB, VIPR2, VPS13B, VPS41,
VWCE, WASL, WDFY3, WDR19, WDR24, WHAMM, WIPF1, WNK2, WSB2, YAE1, YBEY, YWHAE, YY1, ZBED4, ZBTB25, ZBTB35, ZC3H7B, ZCCHC3, ZDHHC2, ZDHHC20, ZDHHC23, ZMYM2, ZNF107, ZNF160, ZNF208,
ZNF219, ZNF280D, ZNF318, ZNF326, ZNF347, ZNF354B, ZNF518A, ZNF622, ZNF665, ZNF729, ZNF750, ZNF770, ZNF91, ZNF99, ZRSR2, ZRSR2P1, ZSWIM8, ZXDC, ZZZ3
